Organism: Homo sapiens
Source: CellMarker 2.0
Tissue: Periodontium
Condition: normal

Marker genes (1):
- LAMP3 (lysosome associated membrane protein 3): experiment (PMID 35154475)

Cell type: LAMP3+ dentritic cell, Periodontium
Papers: Single-cell RNA landscape of the osteoimmunology microenvironment in periodontitis. Theranostics 2022 (PMID 35154475)
